# GOBP_AMINE_CATABOLIC_PROCESS

Organism: Homo sapiens
Source: MSigDB 2026.2.Hs, GO biological process

amine catabolic process

Members (21):
ALDH2, ALDH7A1, ATP2B4, CHDH, COMT, DBH, DHPS, DMGDH, HNMT, MAOA, MAOB, MIR21, PAOX, SAT1, SLC22A4, SLC44A1, SLC44A2, SMOX, SULT1A1, SULT1A3, SULT1A4

Exact source: GO:0009310
